Organism: Homo sapiens
Source: ChEA3 tissue library, all tissues
Content: genes co-expressed with the factor in samples of this tissue

Co-expressed genes (300):
ZNF781, RP11-90O23.1, CTD-2623N2.3, RP11-383G10.1, RP11-133L14.2, GS1-124K5.7, RP11-420A21.1, OTUD7B, RPL21P122, ASCL4, OVCH1, RP11-700F16.2, HTR4, ZNF37CP, SNAPC5P1, OR7D2, RPL21P13, FGD6, HTN3, HERC2P7, KCNJ14, RP11-252A24.8, CLPSL2, NKAP, CTC-360J11.4,
ZFP30, CPN2, NDUFA5, PSMD12, AC060834.2, RDH16, FMO3, CSTL1, AGXT, ASPA, APOC4, RP11-286N22.8, A1BG, PDCD6IPP2, BCL2L15, SLC27A5, SLC10A1, CIPC, CTC-281F24.3, POTEC, SUMO4, HPSE, RP11-680E19.1, ZNF425, SERPINA10,
PDZD7, PON1, TMEM266, FAM185BP, EIF1AD, SERPINC1, ADH4, GDF5-AS1, RP11-15G8.1, AGBL4, SUCLG2P4, RP11-690G19.4, ALDH8A1, DPYS, AKR7L, RP11-515E23.1, TTLL13, HSD17B6, HSD17B13, CFHR1, CYP1A2, SRD5A1, LIPC, C19orf67, CYP8B1,
TCF23, EEF1B2P3, ZBTB8B, CCL16, CFHR2, SLC9D1, SPATA2P1, AP006285.1, AP006285.2, GLIPR1L2, APOF, CYP2D6, CFAP77, MASP2, EFCAB6, RP11-507M3.1, RP11-749H20.3, PDE6A, SEL1L2, RP4-608O15.3, RTP3, CATSPERG, HSBP1, C1orf167, HCAR1,
ZNF713, OTUD6A, CYP2E1, RP13-228J13.6, CYP2B6, HYPK, DMGDH, ODAPH, CABP4, CTD-2521M24.4, USP9YP4, UPB1, SPATA6L, MAP2K6, SMIM31, PLA2G4C, SERPINA4, FOXL2NB, FETUB, RP5-1198O20.5, AC016582.2, C2orf92, KNG1, OTC, ANKRD36BP2,
RP11-453N18.1, CTXND1, SPRYD4, SDS, CT47A11, ZNF793, GLYAT, FBXO27, CTD-2186M15.1, HAO2, YWHAQP5, FAM227A, LRMDA, CTD-3105H18.14, CYP4A11, ADH1A, SLC22A16, CFAP221, PRKN, HPR, ZNF835, UGT1A4, ACKR2, TEX35, RP11-397E7.1,
ZNF99, USHBP1, AC110926.4, ZNF736, GOLGA2P2Y, CCDC38, CFHR5, RP11-153M7.3, GLYATL1, P2RX5-TAX1BP3, EYS, ACOT12, FAAP24, TMEM105, STPG1, HTRA4, SNRPGP14, ZNF385C, TMEM213, FCRL5, RP11-176H8.1, OLA1P3, DIO1, SPP2, CTD-2006C1.10,
TRIM73, AC156455.2, ZNF37BP, PIPOX, EPPIN, APOA5, PKD1L2, C15orf61, AC025335.1, C3P1, NPIPA3, GYS2, CYP2C8, UGT1A1, MED19, HRG, TTPA, ZNF382, CYP2C9, TSLIG3C, RBM7, DPF3, EPS15P1, PCDHB1, AFM,
APCS, CTH, WBP2NL, ZNF674, ACSM2B, NPIPA2, CYP4A22, DOCK8-AS1, LDHAL6CP, CA5A, MAPRE2, LRRC37A5P, SLC22A1, ITGAD, SLC22A7, CYP3A43, ASZ1, APOC1P1, ABCC6, C4BPB, SLC36A2, LRTM1, NUGGC, DAO, MCF2L2,
GLRA3, ITIH1, RP5-1000K24.2, CNOT9, TMEM176A, PPP5D1P, GHR, RP11-791G16.2, ZCWPW2, NCMAP, ORM2, EXD1, GLRA1, NANOGP1, AGXT2, SUZ12P1, HINFP, CTC-543D15.1, ARG1, RP11-307A17.2, HRH4, SLC2A2, TOGARAM2, SULT2A1, ZDHHC15,
KCNG4, IGHVII-23-1, ACSM2A, C2orf81, CYP7A1, UROC1, RP11-12A20.4, POLR1G, AC019109.1, HSD17B2, SULT1B1, CCDC169, PLG, GYG2P1, MTFMT, LNP1, RGN, FLJ42102, FAM221A, ADGRD2, PON3, SCART1, RP11-578F21.3, KCTD19, ZNF716,
MORN3, CFAP97D1, BHMT2, PLIN5, ZNF442, BAAT, SH2D6, AC236040.1, CSMD3, POU5F2, RP11-47I22.4, SAA4, PCDHGA8, CFHR3, CNR2, KCNJ5, IZUMO2, FBXO48, SAG, CYP4F11, NBR2, RP11-347C12.3, AGMAT, APOC4-APOC2, NPFFR1

Transcription factor: NR1I3 (nuclear receptor subfamily 1 group I member 3)
